# PMC3245021__F3

Organism: Homo sapiens
Source: Harmonizome dataset PFOCR Pathway Figure Associations 2024
Set type: pathway
Association: protein-pathway associations extracted from figures in published literature
Measurement: association by literature curation

Reformatted modeling of the BioCarta 'apoptotic signaling in response to DNA damage' pathway (Pathway Figure Optical Character Recognition, )

Genes (10):
- AKT1 (AKT serine/threonine kinase 1)
- APAF1 (apoptotic peptidase activating factor 1)
- ATM (ATM serine/threonine kinase)
- BAD (BCL2 associated agonist of cell death)
- BAX (BCL2 associated X, apoptosis regulator)
- BCL2 (BCL2 apoptosis regulator)
- BCL2L1 (BCL2 like 1)
- BID (BH3 interacting domain death agonist)
- CYCS (cytochrome c, somatic)
- TP53 (tumor protein p53)

Study: PMC3245021
Link: https://pfocr.wikipathways.org/figures/PMC3245021__F3.html
